Set: semaphorin receptor binding
Species: Homo sapiens
Database: Harmonizome dataset GO Molecular Function Annotations 2023
Description: Interacting selectively and non-covalently with semaphorin receptors. (Gene Ontology, GO_0030215)
Link: http://amigo.geneontology.org/amigo/term/GO:0030215
Set type: molecular function
Association: gene-molecular function associations from curated gene annotations
Measurement: association by literature curation

Genes (23):
- PLXNB1 (plexin B1)
- RIT2 (Ras like without CAAX 2)
- SEMA3A (semaphorin 3A)
- SEMA3B (semaphorin 3B)
- SEMA3C (semaphorin 3C)
- SEMA3D (semaphorin 3D)
- SEMA3E (semaphorin 3E)
- SEMA3F (semaphorin 3F)
- SEMA3G (semaphorin 3G)
- SEMA4A (semaphorin 4A)
- SEMA4B (semaphorin 4B)
- SEMA4C (semaphorin 4C)
- SEMA4D (semaphorin 4D)
- SEMA4F (ssemaphorin 4F)
- SEMA4G (semaphorin 4G)
- SEMA5A (semaphorin 5A)
- SEMA5B (semaphorin 5B)
- SEMA6A (semaphorin 6A)
- SEMA6B (semaphorin 6B)
- SEMA6C (semaphorin 6C)
- SEMA6D (semaphorin 6D)
- SEMA7A (semaphorin 7A (JohnMiltonHagen blood group))
- SH3BP1 (SH3 domain binding protein 1)
